Pathway: dihydropyrimidinase deficiency pathway
Species: Homo sapiens
Database: Rat Genome Database Pathway Ontology annotations
Description: An autosomal recessive disorder resulting from alterations in pyrimidine degradation pathway due to mutations in dihydropyrimidinase gene (DPYS). DPYS catalyzes the second step in pyrimidine bases (uracil and thymine) catabolism.
Identifier: PW:0002211
Parent terms: is a inborn error of purine-pyrimidine metabolism pathway
Evidence codes: EXP inferred from experiment

Genes annotated directly: EXP from SMPDB (24):
UMPS RRM2B DUT DCTD NME6 UPB1 TYMP TK1 TYMS DPYS CAD DPYD NT5C2 CANT1 RRM2 CMPK2 CDA DHODH GDA UCKL1 UPP2 CTPS1 ITPA AK3
